Organism: Bos taurus
Source: Gene Ontology annotations
Aspect: biological process
Evidence codes: IEA electronic annotation; ISS sequence or structural similarity

Genes annotated directly (2):
- UCP1 (uncoupling protein 1): involved in, IEA; ISS
- SLC25A33 (solute carrier family 25 member 33): involved in, ISS

Genes annotated directly: involved in, IEA (6):
- CCN6 (cellular communication network factor 6)
- PIKFYVE (phosphoinositide kinase, FYVE-type zinc finger containing)
- SPHK2 (sphingosine kinase 2)
- ARG2 (arginase 2)
- HVCN1 (hydrogen voltage gated channel 1)
- ALOX5 (arachidonate 5-lipoxygenase)

Further genes annotated to more specific terms (9):
- ABCD2 (ATP binding cassette subfamily D member 2)
- ADGRB1 (adhesion G protein-coupled receptor B1)
- COXFA4L2 (cytochrome c oxidase hypoxia associated subunit FA4L2)
- CYBA (cytochrome b-245 alpha chain)
- DUOXA1 (dual oxidase maturation factor 1)
- HIF1A (hypoxia inducible factor 1 subunit alpha)
- PARK7 (Parkinsonism associated deglycase)
- RHOA (ras homolog family member A)
- TLR6 (toll like receptor 6)

GO term: regulation of reactive oxygen species biosynthetic process
Any process that modulates the frequency, rate or extent of reactive oxygen species biosynthetic process.
Identifier: GO:1903426
Synonyms: regulation of reactive oxygen species anabolism; regulation of reactive oxygen species biosynthesis; regulation of reactive oxygen species formation; regulation of reactive oxygen species synthesis
Parent terms: is a regulation of biosynthetic process; is a regulation of reactive oxygen species metabolic process
Regulates: regulates reactive oxygen species biosynthetic process
Child terms with annotated genes: regulation of hydrogen peroxide biosynthetic process (1); negative regulation of reactive oxygen species biosynthetic process (5); positive regulation of reactive oxygen species biosynthetic process (4)
